regulation of cell maturation
Homo sapiens, Harmonizome dataset GO Biological Process Annotations

Any process that modulates the frequency, rate or extent of cell maturation. (Gene Ontology, GO_1903429)

Link: http://amigo.geneontology.org/amigo/term/GO:1903429
Set type: biological process
Association: gene-biological process associations from curated gene annotations
Measurement: association by literature curation

Genes (13):
LRRK2 SIRT2 WEE2 NPR2 NGF BCL2 GSK3B EDNRB TBX6 AURKA NPPC RET GAL
